# metal ion transmembrane transporter activity

Organism: Homo sapiens
Source: Gene Ontology annotations
Aspect: molecular function
Further genes annotated only to more specific terms: 423
Evidence codes: IDA direct assay; IEA electronic annotation

Enables the transfer of metal ions from one side of a membrane to the other.

Genes annotated directly (2):
- SLC12A2 (solute carrier family 12 member 2): enables, IDA PMID:15347682; IDA (occurs in plasma membrane; has target start location external side of plasma membrane; has target end location cytoplasmic side of plasma membrane) PMID:7629105
- SLC39A2 (solute carrier family 39 member 2): enables, IDA PMID:29791142; IEA

Genes annotated directly: enables, IEA (17):
- PKD2L1 (polycystin 2 like 1, transient receptor potential cation channel)
- SLC11A1 (solute carrier family 11 member 1)
- SLC11A2 (solute carrier family 11 member 2)
- SLC39A1 (solute carrier family 39 member 1)
- SLC39A10 (solute carrier family 39 member 10)
- SLC39A11 (solute carrier family 39 member 11)
- SLC39A12 (solute carrier family 39 member 12)
- SLC39A13 (solute carrier family 39 member 13)
- SLC39A14 (solute carrier family 39 member 14)
- SLC39A3 (solute carrier family 39 member 3)
- SLC39A4 (solute carrier family 39 member 4)
- SLC39A5 (solute carrier family 39 member 5)
- SLC39A6 (solute carrier family 39 member 6)
- SLC39A7 (solute carrier family 39 member 7)
- SLC39A8 (solute carrier family 39 member 8)
- SLC39A9 (solute carrier family 39 member 9)
- TMEM165 (transmembrane protein 165)

Identifier: GO:0046873
Parent terms: is a monoatomic cation transmembrane transporter activity
Child terms with annotated genes: potassium ion transmembrane transporter activity (160); sodium ion transmembrane transporter activity (168); calcium ion transmembrane transporter activity (136); lead ion transmembrane transporter activity (1); magnesium ion transmembrane transporter activity (20); transition metal ion transmembrane transporter activity (44); metal cation:monoatomic cation antiporter activity (43)
